Organism: Homo sapiens
Source: Harmonizome dataset Klijn et al., Nat. Biotechnol., 2015 Cell Line Gene Expression Profiles
Set type: cell line
Association: gene-cell line associations by differential expression of gene across cell lines
Measurement: gene expression by RNA-seq

High expression (1228):
CFAP36 PDE4C NAPB HUWE1 OCRL CSNK1E PRR14L GTPBP1 KLHL15 SEPTIN3 PDZD4 SCML2 RLIM GDI1 SESN3 PGK1 CRHR1 CACNA1I TLCD3B PJA1 MAP3K15 PDXP CALM3 CASD1 PCM1
RTN2 TSHZ1 SMC1A MORF4L2 BSX PRRT1 MTUS1 RBBP7 KCTD13 RPL23AP53 PHF14 EFNB3 PPP1R3F MAP7D2 NRXN2 DLG4 RANBP2 TP53I11 SUN1 NXPH4 UNC13A ELK1 FGD1 KLF11 ROBO1
LOC389831 TTC3 POLA1 MKI67 BNIP3L YWHAE SYP MEGF11 POU6F1 RBFOX2 HMGXB4 XPO7 SREBF2 PRKACA MBTPS2 MAPK8IP2 NUSAP1 GDAP1 MED14 TUBA1B CFDP1 PDE2A SCAMP5 PKD1 PRPH
ZNF512 ENO2 HK2 RTN4R MAPRE3 APC2 KDM5C ABI2 POMK PHKA2 PSD CELF5 REEP2 CDK16 KCTD17 SLC7A1 AMIGO1 RAB3A SCML1 PDK3 TBC1D25 SOCS7 ZNF449 FAM13A AGPAT5
ULBP1 UBQLN2 PTGR3 DRC1 SLC35E4 PUM2 SYN1 FANCA GRIPAP1 UBA1 KIF4A TUBGCP4 KLHL8 NDUFB11 C1QL4 SYNGR1 TMEM59L STX1B ZYG11B HLTF PMS2CL PRKDC RSPH9 RUNDC3B HPRT1
CCAR2 JADE1 BLTP3A CHD7 CHRNA3 BRWD3 G2E3 EXTL3 SEMA4F TSPAN5 UBXN2B BCORL1 MTMR3 SCAPER NIPA1 FAM234B TNKS GPRIN1 SBF1 AP3M2 RIMS3 SNRNP27 MTMR9 VAMP2 CABIN1
FAM131B DNAJC18 FAM13A-AS1 HAUS7 DDX17 GARS1 PGF RBM12 SNURF APLP1 UNC79 SLC8A2 GKAP1 MAPK11 SNRPN JPH4 PRRC2B GRIN1 KIF26B FOXRED2 HPCA MCF2L MECP2 LNPK RTL6
ZBED4 RUNDC3A ATL1 SGSM3 CGNL1 BRSK1 PHGDH ARMCX5-GPRASP2 SCG2 RBFOX3 OPA1 CDKN2D TMEM18 MAST2 RAPGEF5 SV2A FAM168B ZNF395 SNX13 GPRASP2 FBXO24 GPC2 CAMSAP1 CHD5 GTSE1
ZNF292 CIBAR1 CAMK2N2 TNFRSF19 SLC25A14 PTMS NRGN ETV1 GNB1 PDHA1 CENPO SBF2 KLHL29 NKAP SYBU NUP58 CARS1 NPTXR TTBK2 CCDC136 DLGAP3 ALPK3 EFHC1 APOL4 APOO
PLCH2 SLC25A25 AS3MT RUBCN FBXL2 NCOA1 YWHAQ VBP1 TUBB FNDC5 ARL13B FRS3 PRAF2 BTAF1 TCF20 CDK5R1 EIF1AX GAREM2 TSR2 ZBTB34 BSN EGR1 GPR162 ALG13 NBAS
BORCS7-ASMT STMN1 CCNI CENPI TLE6 DIRAS1 MEF2A MED30 KBTBD2 KIDINS220 ZMYM3 PPM1E DYDC2 TLE2 TMEM268 KAT6A VASH1 MPP2 MADD L1CAM ZC2HC1A EMILIN3 PHKA2-AS1 DHPS MMP24
PKD1P1 TCF25 CCP110 CENPV KIF3A SLC17A7 POLDIP3 SHF PPP2R2A PDK1 MAPK12 MAP1B ERC1 NSMF PTPRN SPAST HCN3 CTXN1 RABEP1 ZFYVE9 KLC1 CAND2 NR2F1 GNAO1 MTHFD2
ZBTB21 CDH24 NAB1 ZIC2 TRAPPC9 INTS1 YIPF6 TUBA1A FYTTD1 RPS6KL1 MAK16 TUBA8 UNC5B JPH3 MTCL3 PKNOX1 PTK2 HACE1 CEP41 WDR54 TMEM170B ZNF513 ULK2 COQ10A MFAP4
KCNIP2 NEIL2 SYTL4 CKMT2 APAF1 SUGP2 CARMIL3 NSD3 RTN4 TMOD2 DPF1 AGAP2 ATXN10 MAD2L1 KNL1 MTMR7 GRPEL2 MOSPD2 KDM7A IDS YARS1 TOP2A RNF157 CALM1 BRD1
WDR97 VPS37A MAP3K2 SHMT2 DEAF1 RCOR2 HDAC2 EXOC2 ENY2 PPP2R5B CRNDE PAQR3 FBXW7 CNIH2 PIP4K2B EIF4EBP1 ZNF445 ZDHHC17 ZFP1 SPTBN4 EBF4 FTO TLE5 CENPE SMPD5
DNAJB5 SHANK3 TBC1D31 PPIP5K1 CEP120 LIN7B TOP3A XIAP MORN4 ZNF853 NDRG1 CHRNA5 TMEM181 ALMS1 ZDHHC2 PBRM1 GET1 ATAD2 ARHGEF4 PPP3CA DRC4 PGAP1 KIF1B WDCP DMXL2
FBXL16 TAF5 SLC4A8 MZT1 SH3TC1 ANKS1B RAB2B VWA5B2 NEO1 JADE3 CDH23 PIGA SCRN1 NHLH1 GPT2 FUT1 RTN3 DNALI1 MAST1 RBM10 PPFIA3 USP11 TTC28 VEGFA NDUFB8
CELSR3 FAM171A2 KIF5A LCORL EEF1AKMT2 MEIOC MYEF2 CTIF XPO6 MIEF1 FSD1L BTNL9 RGS12 ARL3 NKAIN1 UBE3A AKAP5 ADAM11 DISP2 CLCN4 TERF1 SAMD14 PIANP TRIM36 ATF5
PSD3 USP1 PHF2 PARP6 MIR3917 LGALSL CHRD DNAL1 UBXN7 RADX MYO7A MARS1 SLF1 HSF2 KIF3C CELF6 LOC100653137 GNA12 BNIP3 KDM3B HDGFL3 PSIP1 ARB2A ANK1 DCHS1
MAPK8 CSPG5 ADAM22 TMEM151A ARFGEF3 CKAP5 TNPO2 DTNB BCOR ZNF12 RGS11 BRSK2 TMEM198 MAPK8IP1 TP53BP1 ZRSR2 TMEM145 PELI2 ECHDC2 CELSR2 WDR47 PIMREG MAML3 APBB1 ZHX1
DUSP6 SARS1 RAB26 RORA HDAC6 PPP2R5D DNAJC12 CHRNB2 KIAA0232 HTATSF1 RUFY2 GNAZ ENTPD4 BRME1 USP27X CACNA1H SFI1 YBX2 CACNA2D2 USP22 CHRM4 RASD2 ATF4 CENPA MAPK7
GDF1 UQCC2 NONO COL2A1 CRACD RHBDL3 ZFR2 HMGN2 SCN1B FADS1 PIGX ATP1A3 PLXNA3 SGTB DNAH2 YIPF4 DUSP18 SNX10 LOC100508782 PRRC2A XPO1 CAMK2B RPLP0P2 FBXW11 LIMS1
WDR48 LOC730101 TRIM17 SPTBN2 C1QL1 TRIM9 ZNF821 NRSN2 KCNH4 WDR82 MCPH1 SPATA2L SKOR1 FANCI SLC25A17 SH3PXD2A AGTPBP1 SRCIN1 SPIDR NSD2 FANCB VGF TUBB3 H1-10 DNM1
STXBP1 COCH KDM3A CCDC181 APOL2 IGFBP2 FAM8A1 NICOL1 TMLHE AGPAT4 SARM1 C3orf18 ADAMTS7 POMGNT2 KIRREL2 SYT7 PALM ZNF768 IL4I1 DCTN6 DBNDD1 KCNH2 ANK2 CIB2 ZC3H6
MAPT USP37 ZFX ZKSCAN2 KLHL35 PPP2CB GLCE EVL EGLN3 ARHGEF25 YWHAG ZNF620 FYN ZCCHC14 SMS ODF2 ZBTB10 RC3H2 UBE2V2 HECTD4 PPFIA4 HMBOX1 ZDHHC13 SLIT1 HK1
CBARP CCDC88A SMAD5 SENP7 ANTXR2 SMC3 KIF11 STRN4 IMPA1 PPP2R1A SLC30A3 TMEM107 ZDHHC9 MTFP1 TPPP ARHGEF2 UBL4A TUG1 CATSPERQ URAHP KATNAL1 OSBPL6 CDK5RAP2 HSD17B10 CDK10
ATP6V1G2 KLHDC10 SUN2 STXBP5L SSRP1 THAP9-AS1 SEZ6L2 RAB6B LRFN3 NIM1K MIF CLIP3 LOC730098 ANKRD11 KLHL28 LRP8 MIF-AS1 CHN2 TMEM74B KIF2A SYT11 ACAP2 B3GNT1 GLRX PODXL2
TRMT11 RUFY3 MAPK8IP3 AKAP11 RBAK NYAP1 FBXO5 HECTD2 STXBP5 PCLO OAZ1 SETD5 RALGAPA2 CERS1 FAM184A MTMR1 SGCB ATRX IPO9 ARFGAP3 GSE1 CCDC93 CCNE2 ZNF81 CEBPG
MIR4751 FOXP1 KCNN1 PHF1 TMEM121B GCGR ENKD1 REEP1 LDHA HOXC6 SYCP2 GNL2 TUBE1 MTURN IARS1 FBXO45 PROS1 SYAP1 DDX1 WDR7 TTC21B PRR3 DAGLA SEPTIN8 TSPYL2
TRIM37 EMID1 SHOX2 STX2 AUTS2 THAP9 PBK CROCCP2 AGBL5 OSBP2 MAP3K10 RNF157-AS1 RTBDN ARVCF FLJ22184 BACE1 LAGE3 HLCS NLGN2 ZNRF2P2 RNGTT TXLNG RASL10B LOC81691 TMEM151B
AANAT SRRM3 LOC100506071 TAB3 CAMTA1 DDHD2 DPY19L2P3 FZD7 FBXO41 SIPA1L2 PMM1 NDUFA6-DT RAD21 KCNH3 KCTD6 YEATS2 UBE2M GRIN2C ZNF441 B4GALNT4 CHD4 RFX2 COX19 TRIB3 CDCA2
MPZ PHF8 ZNRF2 OTUD5 SUPT7L DYNLT2B LMTK3 DOT1L ZNF555 GRAMD1A UBA2 ENC1 TUBB2B E2F1 SORBS1 STAG3L4 WDFY3 FKBP8 LUC7L3 HTT ARRB2 MTCL2 PPM1A TAOK1 NCKIPSD
DAB2IP KLHL23 PAFAH1B1 SLC26A10P NEK4 RCBTB2 CTPS2 WDTC1 ARHGAP35 ZNF558 HDAC8 E2F6 FBXO31 CSRNP2 MATCAP1 ARL10 PI4KA PNCK PRC1 DUSP4 HCN2 SEPT5-GP1BB ZNF483 SRRM2 ACVR2B
ELF2 SEPTIN5 MEAF6 CENPH KDM4B AMER1 SLC25A5 PLCL2 R3HCC1 RBSN PDS5B HDHD2 NSD1 TMSB4X BCLAF3 DLX4 MANEAL FAM168A SLC25A36 TAF9B CCDC22 EMD GNL1 RHEBL1 NXT2
PRRT2 RAPGEF4 DPYSL2 RYR1 FAM216A KCNIP2-AS1 CYP2D6 PHOSPHO2-KLHL23 LOC646762 PITPNM1 NCAPG INHBE PAFAH1B3 SERGEF AFAP1 PIH1D1 SLC29A4 SHPRH TMED8 SEC63 FLRT1 PHKA1 RNF41 ARF2P KHK
MAD2L2 SMAD4 TM2D3 CBX5 F12 PPM1G TBC1D24 ASNS LRRC73 ERICH6 ZNF236 NUCKS1 LRRC49 GABBR1 MDK ZNF674 C2CD2L PWWP2A VPS26B MCRIP1 SYT2 DYNC1H1 RIMKLA LPGAT1 DNA2
PTPDC1 CREB1 MLST8 PATZ1 TBC1D15 SBK1 ZNF516 SLC41A1 MTSS1 TP73 ZNF678 C22orf39 PTTG1 ZNF709 CELF3 HEMK2 USP9X LOC100507520 POLR3D GBA2 EIF2B3 ARL6IP1 RSRC2 WDR35 CRELD1
MNS1 SPAG5 TAB1 CD99L2 LINC02210 C12orf57 PCDH12 SAMD8 KIFC1 GNG4 ZRANB1 OGT ZHX1-C8orf76 NDUFA6 HLA-A RND2 NDRG4 SEPTIN4 MACROH2A1 ZNF48 CABP7 FAM171B SMC4 NRBP2 FEM1B
SGO2 NSG1 UBASH3B ZNF250 HEATR5B PPP6R2 MCM4 ZNF638 ZDBF2 EVI5L TIMM17B NFIA MSI1 PPP1R26 MESP1 DEF8 SMARCA4 HDAC4 ALKBH5 CENPBD2P ITGB1BP2 STAG3 GMEB1 EFNA2 HERC1
ZNF275 SPA17 OBSL1 PGBD1 ANKMY2 EP300 SAMD1 CHN1 SETX INCENP GDPD1 CENPM ZBTB46 ITGA7 MIR3911 ZNF407 HSF4 PDS5A RNF168 NTAQ1 PDZD7 IQSEC1 LOC171391 LOC692247 PTCH2
DCTN3 TMPO STAU2 ATF2 LRRC24 HR XRCC6 CA11 ALDH1L2 IL4R RPL8 ZFYVE27 CPLX1 SPECC1L TERF2IP PNPLA7 SLC46A1 FEZ1 PFKFB4 CASP8AP2 ZBTB33 CEP19 ERCC6L PAXBP1 RTF1
NCAPD3 ATP11C GARRE1 EML6 ZBTB22 OTULINL ADGRG4 ZMIZ1 CACNA1A NFYA CRKL FAF1 CIAO2B LMNTD2 CTSF DR1 MYH10 MFHAS1 FMR1 TIAM1 SESTD1 AGO2 SH3BP2 SSBP2 TBX1
CEP112 ICA1L ESCO2 TENT4A CTDSPL2 UPRT TTL SPTB EIF2S3 MAGED2 CASKIN1 TUT4 TTI2 ATG9B NBPF3 NPC1L1 FAM161A TNKS2 B4GALNT1 ANKRD54 KLF7 FIG4 NAV1 WDR13 LINC00641
JOSD1 TMCC2 TBC1D12 LYSMD4 TTC7B CMTM1 ZNF510 SMC6 SCAMP1 GRIP2 CA5B BPNT2 HMGB2 PRKRA VMA21 DUSP8 ARHGAP11A DSCC1 KIF17 CFAP61 FAM131A PRDX2 CDKN1C CKAP2 GGA1
MATCAP2 EFR3B USP42 ZSWIM4 LRCH3 PNISR GPKOW POLE BRD10 NUDT21 RFC5 DKFZP586I1420 RSBN1 ITM2C HOXB9 COXFA4 MCUB SLC24A5 MORF4L2-AS1 DEPDC5 ACVR1B SNAPC3 TMEFF1 DUSP5 CITED1
G3BP2 BMP8B ARHGEF9 PAK2 KHDRBS3 C9orf72 DLL3 TIMELESS LINC01278 TSN MAMSTR GABARAPL2 ELMOD2 DIAPH2 LMTK1 UBE2S FRY SLC39A3 LRRC75B CIT BLTP3B MEGF8 CDK8 PIKFYVE TTC3P1
SLC25A27 PKLR MIR4743 PANK3 LRFN1 NUP50 CYP2D7 USP12 MIR2277 IFT140 ANP32B PLPPR3 ZXDC KIAA1614 ZNF37BP RBAK-RBAKDN AFDN TNNT1 DPY19L2P2 HNRNPR LARP1B MGAT3 BEX3 INTU BAIAP2-DT
CLEC16A CDK1 LOC100652894 SLC4A1AP ROR1 PLXND1 TANC2 ENO1 LRIF1 ID2 ARHGAP19-SLIT1 VCF2 KLF12 PRR19 TOPBP1 TMEM121 LMNB1 VLDLR FZR1 MGARP PRDX4 PHF3 SLC16A14 GOT1 MPI
CHCHD6 PASK EIF1 TUBB4A AZI2 ANKRD37 CARMIL2 RASIP1 MICAL1 CDK13 CBX2 SPARCL1 MEIS3 NATD1 JAM3 VANGL2 TXN2 ZNF132 CGREF1 ARHGEF6 PABIR2 SPIN4 DNM1P35 HSPA13 IFT27
KREMEN1 ARL8A PTAR1

Low expression (382):
METTL1, POP4, TRIAP1, SNAP23, SPRYD4, UTP15, NUBPL, PTGDR2, ENOX2, RPUSD2, PAFAH2, FAHD1, HIGD1B, H4C8, LOC257396, MECR, RECQL5, MRPS12, PDIA3P1, ZDHHC6, NAGPA, CYB561A3, SDE2, DNAJB6, CDRT4,
RNF7, CCDC86, FAHD2B, CTDSP1, ZNRD2, ZFPL1, MRPS17, LLPH, CATIP, TMEM63A, CTNS, METAP1D, FLJ45513, BROX, NFKBIB, SLC61A1, DHRS4, PARL, MT-ATP8, SENP2, ABI1, MRPL2, TMBIM4, MT-ATP6, MIR423,
CNOT11, RWDD2B, ALG8, LIAS, FARS2, PBXIP1, SLC11A1, LOC100652758, DNAJC30, MRPL32, VPS33A, CSTF1, RPP38, ARHGAP42, INPPL1, QTRT2, WAC-AS1, HEXA-AS1, COX7A2L, EEF1AKMT3, SAFB2, GRAMD2B, ZDHHC3, MYC, CAPNS1,
BRMS1, GEMIN6, BAK1, ADPGK, APH1A, TMEM109, GTF2E1, GTPBP6, THBS2, HSPA1L, VPS50, MIR1204, TOMM6, EFNA4, TTN, DUS4L, LRRC69, TRMT61A, RABEP2, CLN3, ICAM3, ASL, TMEM41A, NR4A2, ALG1,
MSH6, ZMPSTE24, LOC100049716, SF3B4, STT3A, MDH2, PPP4R1L, LOC100507554, MRPS9, SLC10A7, AP4S1, YIPF1, RHOG, PUS10, CCT5, FAM86JP, IMP3, SLC9A8, EHBP1L1, PEPD, TARBP2, MRRF, SNORA13, LOC100288798, RIN3,
H2BC4, H2AC6, AGA, CDC26, UQCC5, MTND2P28, PIGV, NOTCH1, HSP90AB3P, GLTP, PDCD6, PPT1, QTGAL, CHMP1B, EXOC3-AS1, ABCF3, UPF2, SYPL1, ADSS2, TMEM39A, RCE1, DAP3, TACO1, KIF1C, H2AC15,
AGPAT2, NECAP2, C1orf56, HM13, OMA1, LOC100505991, RPS10, TPRG1L, PRPF31, LOC399900, PWP1, FAM120A, LOC100506469, UMPS, CDC123, SLC23A2, ISCU, DTX2, GEMIN7, MAGOH, SCAMP2, EEF2KMT, OXTR, ALG3, LAMTOR1,
PAAF1, TXK, AGAP11, LARP4B, BET1, PPM1B, CTU2, CTSA, RPP38-DT, CCDC192, STK16, LOC401010, BDH2, INO80B, THADA, MIR4263, METTL25, MTRNR2L2, LTO1, SURF1, EIF2D, PCYT2, GBA1, ZSCAN5A, DDX28,
PPHLN1, SLC35B1, HLA-DMA, PEX11B, ST20, MBNL1-AS1, SNORA33, ACTRT3, RFT1, ST20-AS1, H2AJ, MAIP1, ATP6V0E1, LOC100506606, PHF11, GALNT4, RBM42, ABT1, DNAAF10, CTSC, LASP1NB, FBXL19-AS1, SPATA1, NUP210L, SNORD1C,
AMFR, TVP23C, CLP1, ZFP36L2, DDX56, CCNK, REP15, APRT, MRPL4, FBH1, MAT2B, GSDMD, CNTD1, ADCK1, IDI2-AS1, ZFP36L1, MIR3618, RPS6KB2, HSPA14, ELOVL1, EFCAB14-AS1, DHTKD1, CNPY2, PARS2, TXNDC11,
RXYLT1, TTN-AS1, PRR13, ZNRD2-DT, TMEM79, GIGYF2, SLC12A2-DT, TOP1P1, MIR4657, LOC100510710, BCL2L12, PHB1, PSMA5, GCDH, GABPB2, MT-TL1, MED6, ITPR2, SNHG11, CCNY, SMIM12, CTSS, FCF1, LPXN, LMBRD2,
ZNF576, ACAA1, NUDT5, RSU1, ST7-OT4, TTC1, L3HYPDH, LOC100506302, FAR2, MPV17L2, MCCC1, FRMD8, C9orf78, ZMYND11, TGIF2-RAB5IF, CDKN1B, DPP9-AS1, B4GALT7, UNC50, FAM86C1P, ZNF587B, MBNL1, MYL5, STX4, MTX1,
PVT1, POC1B-GALNT4, RNF13, POP5, TSPOAP1-AS1, MFSD1, PSMB2, LOC100507306, ZBED5-AS1, MOCS3, LYL1, GNPTG, H1-2, GRN, TMEM138, DUS2, ZNF20, SLC12A9, FAXDC2, ODR4, PDIA3, SFT2D2, SNORD49B, TPI1P2, KLLN,
MRPL50, SERTAD3, OXLD1, H2BC6, VIL1, VAMP3, MIR4723, ETV6, C9orf85, LOC100129104, LOC643387, TMEM69, DDX27, HSPA2, ZDHHC24, B4GALT1, WDR37, GRAMD2A, PURB, PYM1, FMO4, PLPP3, MIR3654, LSMEM2, PPWD1,
MIR4691, TVP23C-CDRT4, SUMF1, ATG2A, PMEL, NUDT16L1, NMNAT1, ZNF836, SAP30BP, SMIM30, CGAS, WDR4, RPL13AP20, COMMD9, FASTKD4, ADIRF, USP46-DT, MYH7B, ZFYVE26, TMEM147, DCAF6, TRIM78P, ENTPD3-AS1, NT5C1B, EDEM2,
MRPS10, WASHC2C, GDI2, SLC35B3, BCO2, TMEM165, BCL10

Gene set: HCC12
cell line derived from kidney (Klijn et al., Nat. Biotechnol., 2015)
